# phosphatidylinositol metabolic process

Organism: Homo sapiens
Source: miEAA, miRPathDB GO Biological process mature

microRNAs (13):
- hsa-miR-205-5p
- hsa-miR-503-5p
- hsa-miR-21-5p
- hsa-miR-152-3p
- hsa-miR-22-3p
- hsa-miR-19a-3p
- hsa-miR-29b-3p
- hsa-miR-126-3p
- hsa-miR-101-3p
- hsa-miR-125b-5p
- hsa-miR-23b-3p
- hsa-miR-203a-3p
- hsa-miR-663a
